microRNA set: GO0001708 cell fate specification
Species: Mus musculus
Database: miEAA, miRWalk GO mature

microRNAs (18):
mmu-miR-223-3p, mmu-miR-425-5p, mmu-miR-17-5p, mmu-miR-146a-5p, mmu-miR-466h-5p, mmu-miR-362-5p, mmu-miR-200a-3p, mmu-miR-34a-5p, mmu-miR-324-3p, mmu-miR-9-5p, mmu-miR-124-3p, mmu-miR-26a-5p, mmu-miR-182-5p, mmu-miR-145a-5p, mmu-miR-134-5p, mmu-miR-324-5p, mmu-miR-326-3p, mmu-miR-125b-5p
